Organism: Homo sapiens
Source: Probes & Drugs

Targets (7):
- ALDH1A1 (aldehyde dehydrogenase 1 family member A1): biochemical pActivity 4.4
- HPGD (15-hydroxyprostaglandin dehydrogenase): biochemical pActivity 4.6
- KDM4E (lysine demethylase 4E): biochemical pActivity 4.5
- MAPT (microtubule associated protein tau): biochemical pActivity 5.12
- NPC1 (NPC intracellular cholesterol transporter 1): biochemical pActivity 5.55
- RAB9A (RAB9A, member RAS oncogene family): biochemical pActivity 5.85
- SMN1 (survival of motor neuron 1, telomeric): biochemical pActivity 5.0

Compound: PD095935
